Relations of Homo sapiens OR1C1 in curated interaction databases, through Pathway Commons

OR1C1 interacts with PPIB (IntAct/BioGRID) [PMID 30021884].